N-terminal protein amino acid acetylation
Rattus norvegicus, Gene Ontology annotations

The acetylation of the N-terminal amino acid of proteins.

Identifier: GO:0006474
Parent terms: is a protein acetylation; is a N-terminal protein amino acid modification; is a protein maturation
Child terms with annotated genes: N-terminal peptidyl-methionine acetylation (1)
Aspect: biological process
Evidence codes: ISS sequence or structural similarity

Genes annotated directly (2):
- Aanat (aralkylamine N-acetyltransferase): involved in, ISS
- Naa60 (N(alpha)-acetyltransferase 60, NatF catalytic subunit): involved in, ISS
